GOBP_ORGANOPHOSPHATE_BIOSYNTHETIC_PROCESS
Homo sapiens, MSigDB 2026.2.Hs, GO biological process

organophosphate biosynthetic process

Exact source: GO:0090407

Members (609):
VPS9D1 ABHD8 NDUFA8 ISYNA1 IMPDH2 ASPDH ARV1 CAPN2 IDI1 HTR2C SDHB NDUFB5 LPCAT4 NDUFC2 PTPMT1 RFK AGPAT5 NDUFS7 GMPPB TMEM150A INPP5J CHKB OCRL SAMD8 PLA2G4A
CEPT1 ELOVL3 MVK NDUFS1 PIP5K1C FPGT PDGFB ACOT7 UCK2 PITPNM2 PDP1 BMX PIGZ MT-ND6 ADCY8 FITM1 PMM1 HSD17B12 CMAS TPI1 PCYT1B AGPAT4 PCCA GCDH SLC44A1
MTMR1 GK NDUFA1 GUCA1ANB-GUCA1A ITPKA PRPS2 PLD2 DLST PIGP SLC44A2 HMGCS1 GPAT4 UCK1 CLN3 PIK3C3 ADA SGMS1 OGDH MT-ND5 NDUFC1 MT-ATP8 NDUFA6 CDADC1 PLEKHA8 PCK1
NDUFB9 SCP2 DTYMK PIGH NDUFB11 PPT1 CDIPT IDI2 DOLK ITPKC MT-ND2 QPRT FLAD1 UCKL1 DGKD PDHX ACSF3 DGKI NME7 PLEKHA1 RUFY1 ADCYAP1R1 SLC44A3 PPARA PIK3C2B
MTMR6 LPCAT2 NAMPT NDUFB3 GNPDA1 PIK3CA PTDSS1 PIK3C2A PLCH2 TGFB1 TYMS FADS1 DGKG CTPS1 PRKN PIP5K1A INPP4B PIK3CB SLC27A2 NFS1 NPPB MPI MOCOS ACAT1 DHODH
NANS DHRSX PMVK CERS5 HMGCR ABHD3 AGPAT2 PI4K2B MBOAT7 ACSS2 PIGL PDPR RRM2B GUCY1A2 GART NDUFA11 GPAT3 PLA2G4C PCTP HPRT1 SYNJ2 NMRK1 CAD GUCY1B1 BCKDK
CERT1 ACSL4 UPP2 NDUFA9 APRT ATP5F1E SYNJ1 P2RY1 HTR2B FIG4 ADCY3 CKMT1A NDUFS6 NPR1 ACSL3 ACLY APOA1 AFMID PIGF ADK DCK SLC44A5 RRM1 TAMM41 VAPA
DGKK ELOVL5 PIGN AMPD2 MT-ND4L LCLAT1 PINK1 PGK1 DIP2A NAPRT MAP2K1 PIP5KL1 PTDSS2 STOML2 NDUFB4 COASY PDK1 NTSR1 SACM1L NDUFB6 AK9 MTM1 CBR4 CDS1 PAICS
ADSS1 SBF1 PDHA2 MFSD2A DCTD PANK4 NDUFV3 GARS1 PIGU FAR1 AK3 MTMR4 CHP1 ATP5F1B ADCY4 ATP5MC2 SPTLC1 NR1H4 DGKA SDHD RAB38 AK5 PDK2 ELOVL7 PIGA
INPP5E LIPI DEGS1 NME2 AK2 PNPLA3 NPR2 LINC03106 PTH1R PIP4K2A MLYCD MTMR9 PIP5K1B LCAT PIK3CD PIGB AMPD1 NDUFA7 ATP5PF AK1 PIPSL DCAKD SGMS2 NMNAT2 NDUFA13
PNPO P2RY6 PI4KB HNF1A ACSBG1 BECN1 HACD1 MT-ND4 LPCAT3 NDUFAB1 PTEN ANTKMT PIGG PIGT APOA2 PLCG2 EDNRB ME1 PPIP5K1 TAFAZZIN SLC25A13 NANP GUCA1A GPAT2 CARTPT
MIMS2 CWH43 NDUFB10 PDK4 HYCC2 PAPSS2 PIGC CPNE6 ADSL PIGM ACACA SNCA PIGY PGM3 FLVCR1 HAAO IP6K2 CPS1 PISD ATP5MC3 ALOX15 PRPSAP2 ACP6 PIK3CG PRKAG2
PMM2 PLD6 PLD1 PIGO THTPA CDA NME4 UXS1 PITPNM3 IPPK UVRAG PPT2 ABCA8 GK5 ACMSD GUCY2F G6PD SPTSSA FCSK HDHD5 GUCY2C ABHD4 ACSS1 PIGS ELOVL2
GNPDA2 NME6 MIR675 ACSL6 TKT DPM2 ATP5PO INPP5F NME9 PANK2 SLC25A10 CTPS2 PPARD ATP5MK GUCY2D MVD PANK3 PDXK PRPS1 ATP5F1EP2 HTR2A NUS1 PLEKHA4 SLC25A19 PGAP3
FUOM KARS1 PIKFYVE SLC35C1 NDUFB2 ATP5F1D HYCC1 ATP5IF1 TK2 PITPNM1 GK2 GMPPA NDUFB7 ELOVL4 XBP1 STARD7 ADCY9 NDUFA12 CKMT1B GMDS PIK3R4 PPCS NDUFS2 NDUFA10 AVPR1B
NADSYN1 ATG14 DNAJC30 SLC22A13 PANK1 PCYT1A ABCA2 INPP4A TPTE2 ATP5MG GPHN SRD5A3 KDSR PLEKHA3 UGDH NDUFS5 SHMT1 PAPSS1 SLC19A3 AGPAT3 ACSBG2 MTMR2 ETNK1 CERS4 PPIP5K2
DGKB PTH SLC30A5 TTC7A PPAT PIP4K2B PGAP2 COX11 ELOVL1 CMPK2 DLAT ATP5MJ ATPSCKMT PDHA1 DGKH ITPKB NME1 SIRT4 DGKQ FDPS DPM3 GFPT2 SPHK2 ATM TMSB4X
MOCS3 DUT PTPRQ ATP5PD PDHB NDUFS4 NADK PRPSAP1 ACACB CPNE1 TREM2 AGPAT1 NAGK PDGFA ATP5ME GUCY1A1 CKMT2 MOCS2 SELENOI PIGX AK4 CHAT NDUFS3 GPAA1 GGPS1
CPNE7 GNPAT NDUFA2 STARD10 ATP5MGL LIPH UAP1 HK1 MIR30C1 NME5 IMPDH1 PRPS1L1 IDH2 ETNK2 CHKA PNP IDO2 LPCAT1 MT-ND3 PIGW MBOAT1 TTC7B ABHD5 MOCS1 ATP6V0C
DGKE ADCY10 PLAAT3 MTMR14 PGS1 INPP5K IP6K3 ELOVL6 AMDHD2 MTMR7 NPPA INPP5D PPCDC IMPA1 PIK3R3 OSBP PLSCR1 IL4 ADCY6 ACSL5 KMO NDUFA5 GPER1 NDUFS8 ADCY2
GMPS HACD2 UPP1 ADCY7 PIP4K2C PCK2 ALDOA KYNU GUK1 ATP5PB PCYT2 TPK1 SPTLC2 MTHFD1 CKM CHPT1 PIGV CDS2 DHDDS EFR3A NPPC MPPE1 NMRK2 PI4K2A ADSS2
NDUFV2 PIGQ LPIN1 PI4KA AMPD3 ATP5F1C STAT3 UAP1L1 MCEE EFR3B DGKZ IP6K1 IPMK SMG1 FABP3 LHCGR PID1 SLC25A35 SLC19A2 PIGK SLC4A7 IMPA2 TK1 TECR PIK3R1
MTMR3 SDHA PARP1 FASN ADCY5 SDHC PGAP4 MT-ATP6 INPPL1 UMPS VAC14 GNE ATP5F1A PITPNC1 CKB NUDT2 PFAS RRM2 NDUFB1 CERS1 DLD DGUOK NMNAT1 GNPNAT1 PLEK
LDHC CRLS1 PIK3C2G PI4KAP2 GFUS ATIC ENO1 SLC44A4 NDUFA3 NMNAT3 MMUT CD244 ATP5MC1 HTD2 DOLPP1 RD3 GPAM MT-ND1 GFPT1 IDO1 DPM1 NDUFB8 VCP UPRT ATP5MF
NDUFV1 PEMT CPNE3 PDK3 ACSL1 CMPK1 MTMR12 ADCY1 NME3
